Organism: Homo sapiens
Source: GeneSigDB
Tissue: Leukemia
Study organism: Human
Platform: affy_HG-U95Av2
Source paper: PMID 16597596, TableS3-21

Genes (47):
AC003102.1, ACADVL, ANK3, AR, B2M, CALCOCO2, CASP6, CDC42BPA, CDC42EP4, CDK2AP1, CLIC2, CNN3, COLGALT2, COX7A2L, CTTN, DMTN, FSCN1, GCLC, HLA-DMB, IQGAP1, KIF5C, LGALS1, MAPK8IP1, MPL, MYL4,
NSA2, OAZ1, OPTN, PF4, PLOD2, PPBP, RACK1, RHD, RP11-499P20.2, SCRN1, SELENBP1, SEPTIN2, ST7, TLE5, TMCC2, TOMM7, TRAK2, TRIM58, UCHL1, VDAC2, WIPI2, YBX3

Signature: Leukemia_Wilson06_50genes_DifferentialClusterB
Table S3.2. Genes with differential expression patterns between the VxInsight cluster B and the rest of the cases
